Organism: Mus musculus
Source: Gene Ontology annotations
Aspect: cellular component
Evidence codes: IEA electronic annotation; ISO sequence orthology

Genes annotated directly (3):
- Tmem258 (transmembrane protein 258): part of, ISO
- Ostc: part of, ISO
- Ddost (dolichyl-di-phosphooligosaccharide-protein glycotransferase): part of, ISO

Genes annotated directly: part of, IEA; ISO (6):
Dad1, Krtcap2, Ost4, Rpn1, Rpn2, Stt3a

GO term: oligosaccharyltransferase complex A
An oligosaccharyltransferase complex that contains STT3A as the catalytic subunit.
Identifier: GO:0160226
Synonyms: OST-A
Parent terms: is a oligosaccharyltransferase complex
